Gene list: mmu-let-7c
Species: Mus musculus
Database: Enrichr library TargetScan microRNA 2017
Set type: predicted targets of a microRNA
Resource: http://www.targetscan.org/

Genes (1963):
ZNF362, Chrna4, Chd4, Ntn1, C16ORF52, Hrh3, C4ORF46, Nlrc5, Ino80d, Tmpo, Ubn2, Rcn1, Tab2, Bclaf3, Lrrc41, Gxylt1, Gadl1, Cap1, Senp2, Thrb, Stk40, Kcnv1, Smyd4, Mbtd1, Prkab2,
Snap23, Slc43a2, Arpp19, Dmrtc2, Gnal, Rnf144a, Pdcd2, Lgr4, Adamts6, Tspan13, Pik3ip1, Fbxl19, Rnf213, Snx30, Traf4, Parm1, Edn1, Asnsd1, C2cd4a, Abhd17c, Ercc6l2, Nfxl1, Ptp4a3, Entrep2, Rbms2,
Acer2, Pip4k2b, Nrg1, Mycl, Alkbh1, Setbp1, Gpr55, Map3k2, Cacfd1, Tmem115, Cep85l, Ntrk2, Dusp16, Prrt1, Syncrip, Dcun1d3, Gulp1, Ifna4, Nid1, Phyh, Slc16a9, Slc60a1, Cpeb2, Acvr2a, Peg3,
Ggps1, Tet2, Hoxa11, Prdm10, Tmem185b, Tgds, Slc31a1, Zfp583, Hif3a, Prmt6, Dbt, Apool, Cggbp1, Plcb4, CALML5, Xirp1, Nmt2, Mrps27, Slc25a35, Wnt1, Ube2g2, Phactr2, Atosb, Col14a1, Srgap1,
Ddit4l, Rragd, Pla2g2f, Fam135a, Cacna1d, Gpr174, Txlna, Parp8, Adamts5, Cd34, pc, Etnk1, Tlr7, Spon2, Pdxk, Ccny, Tnxb, Cdc25a, Tmem242, C4ORF51, Klf9, Trim5, Peak1, Slc66a2, Slc24a3,
Limd2, Pkhd1, Prss22, Mxd1, Cdkl2, Chd9, Capn1, Pax3, Prpf38b, Slc9a4, Prrx1, Ncoa3, Lpgat1, Rims3, Tmem41a, Stx6, Mex3a, Dpagt1, Ankrd52, Lrp12, Dlc1, Mpp2, Tasor, Lrrc8b, Tmem63a,
Aak1, Gk, Rtl6, Tap1, Opa3, Zswim4, Lmx1b, Usp24, Tdrkh, Ppif, Slc4a8, Rimkla, Col6a6, Agpat3, Ranbp10, Slc8a2, Zfp710, Serf2, Kcmf1, CLLU1, Mroh6, Smarcd1, C5ORF51, Hdac10, Ovgp1,
Slc25a22, Adcy9, Dusp4, KIAA1147, Cxcr2, Sigmar1, Fgfbp1, Cdc14a, Pbx2, Syt2, Tsc22d2, Slc66a1, Rab40c, Habp4, Arhgef37, Rfx6, Klf12, Gnptab, Mtor, Bach1, Tes, Nek9, Notch2, Slco5a1, Unc5d,
Nrl, Prkca, Plxna2, Cep120, Smim3, Gab2, Cpm, Gpr156, Faxc, Gabrb2, Scn4b, Fcsk, Chd7, Frk, Angel1, C2cd2, Trank1, Mpig6b, Rab4a, Ppme1, Slc26a1, Pcdh19, Kcnk10, Med13, Taf7l,
Yod1, Ly6g6c, Dpysl3, Zbtb39, Zkscan2, Purb, Plekho1, Pld3, Elovl2, Il12rb2, Mecp2, Klhdc7a, Foxp2, Fgf2, Osmr, Tmem50a, Sptbn4, Cacnb4, Hsf2bp, Piga, Thbs1, Gcnt1, Ergic1, Kbtbd13, Mfsd8,
Tenm2, C3ar1, Slc36a1, Slc4a4, Cdk14, Scrt2, Rpgrip1l, Ankrd55, Greb1, Usp51, Lrtm2, Asph, Dcaf15, Rasl10a, Stn1, Casp7, Rab8b, Atf7, Epm2a, Bckdk, Prom2, Klhl6, Ptafr, Septin6, Ap3m2,
Slc45a4, Msn, Strbp, Stim1, PRR23B, Nin, Lyzl4, Gabrd, Cdcp2, Irf4, Cd59a, Katnip, Cyth3, Med8, Col23a1, ZNF282, Upk1a, Tlr5, Nsmce2, Klhl23, Cptp, Cend1, Os9, Myocd, Arid3a,
Pdp2, Map4k4, Meis2, Fbxl18, Itsn1, Acvr1c, Ints6l, Zfp641, Nt5e, Abl2, Cdh13, Hic2, Ankfy1, Serpine2, Gtf2i, Trmt10a, Prdm1, Dkk3, Acta1, Ttll12, Gale, Kbtbd11, Erp44, Grin3a, Zdhhc12,
Zcchc3, Akt2, Ppp1r2, Exoc5, Pold3, Med4, Rbsn, Pptc7, Hoxc11, Ogfr, Nde1, Castor2, Cfap69, Palm3, Chrd, Rnf20, Mdc1, Yap1, Cemip2, C6ORF89, Arc, Etv3, Ubxn10, ZNF275, Rab11fip2,
Epha7, Sft2d3, Hmg20a, Ap1g1, Tcea2, Kcnc1, Arid3b, P4ha2, Tbx19, Kpna4, Sarm1, Med10, Nol12, Tyw5, Slc29a2, Macc1, Col3a1, Lrit3, Txnl4b, Nptxr, Abcb9, Ikzf2, Xrn1, Col10a1, Angptl2,
BEX5, Lratd2, Begain, Cd226, C6ORF223, Stard3nl, Vgll3, Akt3, Impg2, Neo1, Marcksl1, Slc25a18, Lzts1, Kcnab1, Scn11a, Ifnlr1, Slc6a15, Ddb1, Liph, Usp12, Arrdc4, Kcnj10, Arhgef6, Atp2a2, Ccdc60,
Onecut2, Myom1, Slc4a7, Tomm70a, Usp21, Prps1, Cdk6, Taf4b, Pdpk1, Wars1, Wipi2, Tln2, ZNF25, Zfp512, Ghr, Kctd7, Katnbl1, Abi3, Galk2, Or5b12, C9ORF152, Kpna6, Tmem230, Chrnb2, Nabp1,
Zc3h7b, Atl2, Tmprss11f, Lmx1a, POM121C, Afdn, Dpy19l2, Khnyn, Bzw2, Mab21l3, Sox13, C16ORF72, Kdm3a, Atp10b, Mars2, Syt1, Ero1b, Pygo2, Il12b, Klhl31, Pgm2l1, Nxt2, Diaph3, Parp16, Sdhaf3,
Nipsnap3a, Cep135, Cops7b, Klhl26, Ncor1, Ccser2, Sla, Cbfa2t3, Cep164, Nras, Rdh10, Tmem163, Cbl, Rps6ka3, Nrk, Aste1, Xpnpep2, Trim71, GAB4, C6ORF120, Ngf, Poglut1, Slc17a9, Sec14l1, Itgb8,
Iars1, Tor1aip1, Gpx5, Msra, Ptar1, Rhof, Pde12, Boll, Fndc3b, Abhd12, Rbfox1, Sec24c, KIAA0930, Chdh, Naa16, Rdh12, C9ORF47, Nsa2, Prr5l, Ppp2r2a, Gorasp1, Vps36, Epha4, Pnma8b, Setd1b,
Xkr5, Rnf7, Usp32, Zfp652, Mtpn, Arhgap20, C15ORF39, Itga2, Sit1, Yeats4, Slitrk4, Naa30, Ezh2, Tmem129, Ccnd1, Smarcc1, Pde5a, Plcxd3, Slc7a11, Tnfsf15, Sh3bp2, Pld5, Nploc4, Scnn1g, Zbtb5,
Tmem248, Ano7, Bcat1, Snx16, Gan, E2f2, Mettl23, Spats2l, Pxdn, Vwa3a, Dzip1, Ammecr1l, Cxcl12, Efr3b, Col4a5, Hmga2, Caskin1, Ntsr1, Rhoq, Nkd1, Elavl1, Gabra6, Hectd4, Lrp2bp, Ero1a,
Atxn7l2, Mdm4, Smarcad1, Wdr26, Crb3, Cald1, Myo1f, Polr3d, Slc25a23, Nid2, Tada2b, Trim41, Matcap1, Tmco4, Rspo2, mt-Tp, Lynx1, Pou2f1, Sub1, Anapc13, Adrb1, P2rx1, Sdk1, Thrsp, Klhl9,
Chsy3, Tmed10, Dok3, Spata2, Dpf2, Ago1, Sec16b, Stpg1, Rgs11, Usp47, Rassf8, TVP23C, Rab6b, Mllt10, Akap6, Kcnc4, Glrx, Kremen2, C2cd2l, Adamtsl4, Ankrd34c, Sgcd, Tgm2, ZNF644, Tbc1d24,
C20ORF194, Cdh22, Mbtps2, Gdap2, Sbno1, Plpp5, Tnfrsf1b, Pasd1, Clp1, Sh3bgr, Rab37, RNASE7, Taf9b, Fundc2, Zfp740, Rtn3, Cgnl1, Hba-a1, Bnc2, Kif24, Lamp2, Ythdf3, Cul2, Brpf3, Col9a3,
Snx5, Spcs3, Fndc3a, Obscn, Col15a1, Dmwd, Gk5, Pacs2, Krtap5-4, Col24a1, Samd12, Zdhhc9, Zdhhc3, Msr1, Galnt15, B3gnt7, Igdcc4, Arid1b, Wnk3, Cnppd1, Hlf, Qars1, Tmem63c, Aars2, Rtca,
Dcakd, Slc16a14, Mapk1, Stab2, Ascc1, Kif7, Pced1b, Adipor2, Csrnp3, Xkr8, C1ORF115, Cnp, Syt7, Entpd7, Klhl3, Snn, Ankrd12, Ska2, Gask1a, Cmtm4, Ifnar1, Tlnrd1, Igf2bp3, Utrn, Agtr1a,
Afap1, Dennd3, Plce1, Vps13c, Gga3, Angptl1, Tmtc3, Synrg, Zfyve16, Atp7b, Klk10, Pla1a, Spin1, Itgal, Dennd6b, Kcna1, Kif17, Btg2, Mrgprx2, Tmprss2, Acvr1b, KIAA0754, Slc10a7, Nwd1, Cpsf4,
Slc35d2, Siral2, Idh2, Kif1a, Plxnc1, Hif1an, Slc6a8, Lmln, Myrip, Pmfbp1, Rrp7a, Phtf2, Akt1, Dock3, Chlsn, Dsg3, Frs2, Otud3, Dusp7, Cd164, Zpld1, Patj, Eps15, KIAA1551, Dlgap1,
Eef2k, Dnajc27, Cnot11, Snap29, Grpel1, KIAA0040, Dhtkd1, Sh3bgrl2, Synj2bp, Wipf3, St13, Rgs16, Nipa1, Hkdc1, Il13, Arid4a, Adamts15, Asah1, Mon2, Cd200, Uhrf2, Wipi1, Mgat4a, C14ORF28, Ehhadh,
Prkcg, Ldb3, Slc31a2, Zfp689, Fndc5, Sec14l5, Scube3, Exoc8, Pitpnm3, Spire2, Slamf6, CARD17, Fbxl12, Pald1, Atxn7l3b, Egln2, Ltn1, Cdc50a, Fasl, Pkp1, Tmppe, Zfp318, Lsm11, Fras1, Iqcb1,
Pfkfb2, Hspb2, Adgrl1, Mdfi, Zfp202, Col1a2, Klhl4, Dnajc1, Fbxo30, Sv2b, Slc25a45, USP6, Fbxo41, Cd274, Pskh1, Zbtb10, Ttpal, Exoc7, Galnt12, Psors1c2, Rdx, Ccdc93, Vps26c, Dmd, Pmaip1,
Prr3, Zbtb38, Mycbp, Trim67, Trabd, Irs2, Nanos1, Erlin2, Pcyt1b, Cnksr3, Nipal4, Nipsnap1, Adam8, Rad23b, Selenot, Ddn, Col26a1, Rnf222, Arhgef12, Ldlr, Il6, IFNA21, Yaf2, Aqp4, Ash1l,
Rnf44, Pgr, Nuak2, Pogz, Sh3tc2, Dock9, Banf2, Pard6b, Gigyf1, Cnot2, Igf2bp2, Zfp354a, ZNF248, Eda, Atg14, Nfyb, Ipo11, Fzd3, Siglec1, St6gal1, Panx2, Stk24, Lrrc15, Snx6, Cpd,
Taf7, Doc2a, Trim33, Kif14, Parva, Eif4g2, Nup50, Cpeb3, Ap3m1, Coa4, Treml4, Dydc2, Hook1, Tram2, Rfx5, Frmd4b, Cntrl, Lcor, Cyld, Srgap3, Rgr, Nacc2, Appbp2, Cebpd, Slu7,
Tfap2b, Nrarp, Rbm33, Rnd2, Ccng2, Cadm2, Etv6, Spef2, Gpr137, Loxl3, Rnf8, Tspan31, Stx17, Bysl, Srek1, Bcl2l1, B3gat1, Tspan5, Taf5, Nynrin, Lifr, Zfp365, Ankrd28, Apold1, Atxn1l,
Col19a1, Lbr, Fev, Hcfc2, Slc5a6, Pdcd5, Flywch1, Tmem164, Vps13a, Alpk3, Brwd3, Flt1, Sned1, Zfp276, Epha3, Lrp6, Atg16l1, Eri2, Ss18l1, Rrp1b, Gpaa1, Tspan18, Nsd1, Il12a, Igsf1,
Usp38, Pdpr, Cpeb4, Bahd1, Krtap4-6, Med6, Vps26b, Il23r, Ncoa1, Mia3, Tmem177, Nap1l1, C14ORF177, Tbx5, Tia1, Calm1, Wdfy3, Galnt1, Shisa9, Cbx2, Ptpn14, Zscan12, Sf3b3, G6pc2, Arsi,
Gnpda1, Golt1b, Dhx8, Lnpk, Ctif, Spryd4, Slc25a21, Ralgps1, Sap30l, Slc26a6, Ptprj, Cnnm4, Map4k3, Epha8, Epg5, Pon1, Hipk2, Sh3glb1, Vps25, Pwwp3b, Pcp4l1, Xylt1, Brd3, Arl5a, Pi4k2b,
Limd1, ZNF862, Ccer1, Nacc1, Ifna2, Tub, Fas, Mmp11, Nptx1, Tex36, Zbtb7b, Dnaja4, Clrn1, Mtmr14, Kcnk3, Masp1, Gdpd1, Atg4b, Uggt1, Hoxb4, Slc6a1, Bcap29, A1cf, Phf8, Ica1l,
Slco3a1, Srd5a3, Trim68, Fam199x, Ccl22, Stk36, Scn5a, Casp3, Best3, Gpr107, Hdx, Edc3, C15ORF41, Cert1, Slc38a9, Rbms1, Nkain1, Ranbp2, Nod2, ZNF558, Eogt, Rassf6, Phyhip, Cped1, Rpusd2,
Nlrp4e, Dld, Rgs6, Trim25, Pten, Zfp532, Pdlim7, Fxyd3, Fhip2b, Atxn1, Ttll4, Cep57, Cdr2l, Iglon5, Vav3, Patz1, Gramd2b, Ctso, Gucd1, Mtch2, RLN2, Rnf115, Dsn1, Kmt2d, Clasp2,
Slc37a4, Pofut4, Hoxa9, KRTAP9-2, Plekhb2, Helz, Tcta, Map3k13, Mest, Oprm1, Fkrp, Ttll6, Bud23, Kif2b, Clpb, Awat2, Galp, Mtf1, Limk2, Dhx57, Nceh1, Tm6sf1, Dtx4, Lrrc20, Elmod1,
Psd3, Ccr9, Numbl, Cacna1e, Brms1, Mapk6, Rrp12, Tcf7l1, Smc1a, Cytl1, Bik, Igsf9, Cds1, Ccdc25, Ikbke, Rad51d, Pnpo, Mapk11, Spaca4, Stk35, Usp45, Gabpa, Rab11fip1, Tex261, Rasgrp1,
Lamtor4, Mapk9, Fign, Nab1, Parp14, Ndst3, Crtap, Plekhg4, Pabpc4l, Gen1, Vamp4, Elk1, Mkln1, Ptpru, Gpr26, Rab15, Reep5, Mief1, Nova1, Atpaf1, Katnal1, Syt11, Apba1, Mga, Dnajb9,
Galc, LINC00598, Arnt2, Tbc1d13, Hgf, Wnt3a, Pars2, Dido1, Syk, Sass6, Lcorl, Marchf3, Ubxn4, Coil, Tma7, Dcph1, Bzw1, Vash2, Cldn12, HHLA2, Surf4, Itpkc, Ly6g5c, Ddi1, Stimate,
Adamts8, Ccdc89, Hsd3b7, Acvr2b, Ostf1, Mef2c, Tusc2, Mlxip, Pcdh20, ZNF853, Dcaf10, Kctd21, Il1r1, Bbof1, Mpp7, Il1a, Fignl2, Dcdc2b, Dmp1, Cd3g, Pcyox1l, Letm1, Arhgap28, Hpgd, Aplp2,
Asb8, Snai1, Rnf39, Cyb561d1, Cxcr1, Armc8, Sema3f, Baiap3, E2f6, Best2, Prdm12, Thoc2, Peg10, Trib2, Mef2d, Dennd4c, Kctd17, Ccdc141, Klf13, Slc2a3, Gramd1c, Gcfc2, Tpp1, Cbx5, Sema4c,
Gsg1l, Gspt1, Il6ra, Sgk2, Fam227b, Zfp24, Swt1, Dll3, Dclre1b, Arhgap32, Dennd1c, Pla2g4c, Apoa5, Golph3, Pnkd, Pkd1l2, Leprot, Gpcpd1, Smad5, Gcnt4, Plxnd1, Atad3a, Nell2, Pigk, Slc25a24,
Tef, Spint1, Sec22a, Hmga1, Polk, Fgf5, Ppm1f, Eea1, Mgat1, Virma, Wdr37, Mpzl1, Mtdh, Rasl10b, Ppp1r12b, Polh, C8ORF86, Ttc33, Cadm1, Rabl3, Tm9sf3, Desi1, Cnot6l, Gatm, Riok2,
Kcna6, Dst, Tgfbr3, Adgra1, Ccr7, Gcsam, Ccdc14, Bag1, Khk, Ppp1r16b, Ctsc, Hic1, Gabbr2, Dlst, Pou2f2, Kremen1, Nlk, Lmod1, Scyl3, Dvl3, Sec31b, C11ORF84, Fgr, Gpatch3, Tnfaip8l3,
Nrtn, Nhlrc2, Lysmd3, Chic1, Ahr, Edem1, Septin11, Bbx, Nherf2, Dgka, Stx3, Samtor, Nphp3, Adam12, Gpatch4, Ralb, Ap3s2, Crb2, Lingo1, Grb10, Sohlh1, Cat, Csf2rb, C20ORF196, Igfbp5,
Asap1, Tarbp2, Hectd2, Adh4, Bpnt2, Ppt2, Prkaa2, Slc41a2, Itga4, Trappc1, Ciao2a, Sowaha, Arv1, Exph5, Usp13, Vipr1, Abcc5, Tmed4, Cbll1, Smurf2, Dagla, Dusp1, Astn1, Ankrd49, Amer3,
Atp11a, Nup210, B3gat3, Dusp3, Jmjd4, Ctbs, Rab3gap2, Kif11, Calml4, Wnt10a, Plagl2, Trhde, Tmie, Cpa4, Slc9a9, Hk2, Cd276, Golga4, Dcx, Rassf7, Ccnd2, C1galt1, Tbc1d22a, Sox6, Tmem141,
Srrm1, Kdm5a, Fbxo32, Rtl3, Tmem179, Rhoh, Ufl1, Pag1, Pappa, Hs2st1, Dlgap4, Zfp322a, Thumpd3, Eme1, Zc3h3, Dgki, HLA-DOB, Plpp6, Tm2d2, Iqcj, Lrrc59, Epb41, Klhl24, Dnase1l2, Elf4, Dpp3,
Esam, Crtam, Col1a1, Fgd6, Ctdspl2, Ssh1, Atxn7l3, Gusb, Ap1s1, Enah, Col4a1, Hmgcl, Ccnj, Fis1, Ubox5, C8ORF34, Ppil6, Prelp, Pom121, Kif2a, Atp2b2, Trim14, Napepld, Sema4f, Dtx2,
LINC01588, Sbk1, Sec63, Dip2b, Slc25a12, Hdlbp, Lrig2, Tln1, Ccdc42, Pbx3, Arl6ip5, Efemp2, Slco2a1, Stard8, Crem, Lrrc4, Thsd4, Nf2, Styx, Neurl1b, Btbd9, TCP10L2, Pex26, Hr, Gps1,
Mia2, Zfp697, Marchf1, Bin3, Fgb, Myl9, Btbd3, Pdgfb, Gdf6, Kif21b, Lrig1, Mvb12b, Scd1, Ctns, Pmp2, Ccnt2, H6pd, Ube2j1, Osbpl3, Tsc1, Letmd1, Ppargc1b, Slc26a4, Rtl9, Mycn,
Vgll4, Golga7b, Mrpl19, Cercam, Dna2, Ago3, Col5a2, KIAA1755, Ttll11, Sestd1, Npepl1, Chrna1, Aen, Prr18, C15ORF38-AP3S2, Bend4, Lin28b, Atp6v0a1, Ggact, Nme6, Commd9, Vcf1, Nmnat2, Cap2, Trib1,
Ankrd33b, Slc2a12, Tbkbp1, Prr14l, Ddx19b, Foxl1, Trappc2, Cand1, C2ORF72, Map3k3, Thap6, Syn2, Nars2, Mbd2, Gipc1, Pkn2, Cers3, Slc25a4, Slc26a9, Abcg4, C5ORF22, Klhdc8a, Cry2, Nkiras2, Csrnp2,
Fzd4, Foxn3, Hand2, Sema4g, Bdh2, Tmem260, Phc3, Cdca5, Kpna1, Strn, Ethe1, Espl1, Cd86, Sema5a, Arhgef15, Tgfbr1, Pus10, Wasl, Speg, Gpat4, Akap8, Celf1, Frem2, Ypel2, Tnfaip3,
Gfod1, Tnrc6a, Atp6v1b2, Foxk1, B3gnt2, Rcl1, Cpeb1, Pole3, Slc5a9, Arl4d, Gdf11, Lrig3, ZNF585A, Arel1, Cyp46a1, Orc4, Atp2a3, Prtg, Tor1aip2, Lrrfip1, Klhdc8b, Bsn, Hoxd1, Ddost, Slc28a1,
Arfgef2, C2ORF68, Senp5, ADH1B, Edem3, Txndc5, Brwd1, Pak1, Pik3ap1, Lin28a, Arl10, Bltp3a, Apbb3, Shprh, Pih1d2, Itgb3, Gucy1a1, Mmgt1, Kctd20, Farp1, Mbnl3, Cask, Tspan2, Dnajc18, Dnajb12,
Tmem268, Sec61a2, Mgll, Raver2, Stat3, Fut9, Igf1, TRIM16L, Tead3, Slc16a10, B3gnt5, Tob2, Cdyl, Slc12a9, C2ORF71, Plxna4, Gad1, Ankrd6, Baiap2, Calu, Vwa1, Sorl1, Cx3cr1, Ahctf1, Taok1,
Glg1, Man1a2, Klf8, Luc7l3, Pigs, Fxn, Txn2, Ddx19a, Col9a1, Igf2, Ndst2, Egr3, Pctp, Trp73, Arhgef38, Clspn, E2f7, Plac8l1, C19ORF47, Cd99l2, Adrb3, Pla2g3, Naip1, Txlng, Saxo2,
Loxl4, C7ORF73, Dclre1c, Has2, Dnal1, Zfp146, Elovl4, Stxbp5, Ptprh, Wasf3, Rpa4, Vangl2, Rps6kc1, Elac1, Trim16, Ereg, Nup98, Mnt, Nr6a1, Actr2, Pla2g15, Il36rn, Vcpip1, Slc27a4, Cacng4,
Nsd2, Nat8l, Rffl, Tnfrsf9, Cldn2, Stard13, Igf1r, Myo5a, Skida1, Nek3, Tmem65, Ube2e2, Nedd4l, Klhl13, Smcr8, Sgsm2, Trim13, Slc2a8, Fgf23, Tmem214, Klhl15, Dusp9, Adrb2, Rufy2, Gng5,
E2f3, Fibcd1, Runx1t1, Socs1, Slc35c1, Tecpr2, Grpel2, Dyrk2, Catsper1, Tmc8, Anapc15, Kyat3, Lalba, Zfyve26, Dlgap2, Pbx1, Slc46a3, D630045J12Rik, Tet3, Helz2, Mafg, Caln1, Rtl5, Efhd2, Tmem121b,
Soat2, Tut4, Rictor, Usp44, Vsnl1, Krt6a, CXORF36, Golga7, Thumpd1, Plekha8, Ints2, Cyp19a1, Asgr2, Tapbp, Shc3, Clcn5, Gipc2, Kcnj12, Tmod2, Ermap, Btg1, Crct1, Usp46, Tat, Olr1,
Kif1b, Igdcc3, Srek1ip1, Ccnf, Unc5a, Cnpy1, Ulk2, Ark2c, Kcnc2, Ppargc1a, Zswim5, Mctp2, Leprotl1, Fgf11, Foxn4, Adamtsl3, Pfkfb1, Ndrg2, Mib1, Gns, Adra2b, Rab11fip5, Acsl6, Fbxw4, C3CER1,
Jpt1, Rb1, Aven, Gas7, Vma22, Slc22a23, Islr2, Nfia, Rnf217, Slc30a8, Ppp3ca, Sfmbt1, Rorc, Rbm38, Slc30a4, Hnrnpdl, Ppp1r15b, Dnajc3, Pcgf3, Synpo2, Map3k1, Rnf24, Smap2, Tm6sf2, Srpra,
Cilk1, Sh2d4b, Cux1, Trpm6, Rps6ka6, Ccdc59, Slc39a8, Sema4b, Slc7a14, Meis3, C5ORF63, Synj1, Ipo9, Ercc6, Epb41l1, Rrm2, Il17ra, Slc8b1, Snph, Ms4a3, Trim66, Tmed5, Chst3, Zbtb40, Natd1,
Loricrin, Aass, Prdm2, Ccdc71l, Cyp20a1, Igf2bp1, Als2, Rtp1, Igf2r, Galnt2, Ager, Guca1b, Ago4, Pcdh18, Dot1l, Ctsb, St8sia1, Atp2b4, Zfp341, Agxt2, Scn3b, Penk, Elk4, Grik2, Prr29, Nipa2,
Insr, Nefm, Ano5, Nfam1, Cimap3, Dennd5b, Itgad, Rbfox2, Etnk2, Tm4sf5, Etv1, Tmc7, Mical3, Zfp91, Ccdc81, Krt82, C8ORF58, Lbh, Tfb1m, Tnrc6b, Isca2, Sp8, Il10, Slc45a2, Sord,
Hap1, Kcnq4, Zbtb14, Inpp5a, Stat2, Plekhh1, Zxda, Prlr, Ercc4, Fate1, Dyrk1a, Smad2, E2f5, Plekhg6, Slc25a27, Socs4, Sspn, Cdv3, Sh2b3, Rps6kl1, Aldh1a3, Sirt7, Rnf5, Col4a2, Fkbp5,
Hsd17b2, Adamts14, Xk, Rufy3, Atp8b4, Rax, Uhmk1, Plekhg7-ps1, Timm17b, Gpx7, Fam43a, Kcnma1, Ppara, Ubfd1, Poglut3, Pts, Abcc10, Grid2ip, C11ORF57, Trip13, Pgrmc1, Cdc14b, Cfap73, Fat4, Aadacl4,
Hand1, TMEM155, Snai3, Smug1, Ptprd, Amot, Olfm4, Rpusd3, Kank4, Enc1, Wars2, Riok3, Ifna10, Klkb1, Tslp, Marchf9, Elovl7, Daam2, Lipt2, Rpl34, Cdc34, Dcun1d2, Muc15, Nhlrc3, Rnf38,
Tspear, Ddi2, Zfp512b, Ahrr, Rab3b, Zfp516, Slc34a2, Hsd11b1, Clmp, Ptk7, Rnf170, Flad1, Nherf4, Lrfn4, Fnip1, Dapk1, Dele1, Tram1l1, Tmem231, Htr4, Lims1, Dnaja2, Cd200r1, Lrch1, Tyr,
Bcl7a, Bloc1s6, Nfatc1, Eps8l3, Rab11fip4, Dffa, Irs1, C19ORF12, Mob4, Slc20a1, Nme4
